# exocyst

Organism: Schizosaccharomyces pombe
Source: Gene Ontology annotations
Aspect: cellular component
Evidence codes: IBA biological aspect of ancestor; IDA direct assay; IEA electronic annotation; IPI physical interaction; ISO sequence orthology; ISS sequence or structural similarity; NAS non-traceable author statement

A vesicle tethering complex peripherally associated with the plasma membrane that determines where vesicles dock and fuse. At least eight complex components are conserved between yeast and mammals.

Genes annotated directly (9):
- sec15 (exocyst complex subunit Sec15): part of, NAS PMID:39330374; ISO; IBA
- pof6 (exocyst complex subunit Exo5-like, F-box protein Pof6): part of, IBA
- sec10 (exocyst complex subunit Sec10): part of, IDA PMID:11854409; NAS PMID:39330374; IBA
- sec6 (exocyst complex subunit Exo3): part of, IDA PMID:11854409; NAS PMID:39330374; IEA; IBA
- exo8 (exocyst complex subunit Exo84): part of, NAS PMID:39330374; IEA; ISS
- exo70 (exocyst complex subunit Exo70): part of, IDA PMID:11854409; NAS PMID:39330374; IEA; IBA
- sec8 (exocyst complex subunit Exo4): part of, NAS; NAS PMID:39330374; IEA; IBA
- sec5 (exocyst complex subunit Sec5): part of, NAS PMID:39330374; IEA; ISS; IBA
- sec3 (exocyst complex subunit Sec3): part of, IPI with sec8 PMID:22891673; NAS PMID:39330374

Identifier: GO:0000145
Synonyms: exocyst complex; Sec6/8 complex
Parent terms: is a vesicle tethering complex; part of cell cortex
